protein asparagine deamidase activity
Rattus norvegicus, Gene Ontology annotations

Catalysis of the reaction: L-asparaginyl-[protein] + H2O = L-aspartyl-[protein] + NH4+.

Identifier: GO:0160260
Parent terms: is a hydrolase activity, acting on carbon-nitrogen (but not peptide) bonds, in linear amides; is a catalytic activity, acting on a protein
Child terms with annotated genes: protein-N-terminal asparagine amidohydrolase activity (2); histone H1 asparagine deamidase activity (1)
Aspect: molecular function
Evidence codes: ISO sequence orthology

Genes annotated directly (1):
- Ctps1 (CTP synthase 1): enables, ISO

Further genes annotated to more specific terms (2):
Ntan1 Ntaq1
